Osgin1
Mus musculus, miEAA, NPInter mature

microRNAs (23):
mmu-miR-1197-3p, mmu-miR-195a-5p, mmu-miR-491-5p, mmu-miR-103-3p, mmu-miR-15b-5p, mmu-miR-10a-5p, mmu-miR-107-3p, mmu-miR-322-5p, mmu-miR-6353, mmu-miR-497a-5p, mmu-miR-6419, mmu-miR-10b-5p, mmu-miR-665-3p, mmu-miR-15a-5p, mmu-miR-29c-3p, mmu-miR-503-5p, mmu-miR-7003-5p, mmu-miR-370-3p, mmu-miR-7239-3p, mmu-miR-6342, mmu-miR-1907, mmu-miR-16-5p, mmu-miR-29b-3p
